# endoplasmic reticulum exit site

Organism: Xenopus laevis
Source: Gene Ontology annotations
Aspect: cellular component
Evidence codes: IEA electronic annotation; ISS sequence or structural similarity

An endoplasmic reticulum part at which COPII-coated vesicles are produced.

Genes annotated directly (3):
- mppe1.L (metallophosphoesterase 1 L homeolog): located in, ISS
- sec16a.L (SEC16 homolog A, endoplasmic reticulum export factor L homeolog): located in, IEA
- sec16a.S (SEC16 homolog A, endoplasmic reticulum export factor S homeolog): located in, IEA

Identifier: GO:0070971
Synonyms: ER exit site; transitional ER
Parent terms: is a cellular anatomical structure; part of endoplasmic reticulum
